Gene set: encephalitis
Species: Homo sapiens
Database: Harmonizome dataset GeneRIF Biological Term Annotations
Description: Encephalitis is a nervous system infectious disease characterized as an acute inflammation of the brain. The usual cause is a viral infection, but bacteria can also cause it. Cases can range from mild to severe. For mild cases, you could have flu-like symptoms. Serious cases can cause severe headache, sudden fever, drowsiness, vomiting, confusion and seizures. (Human Disease Ontology, DOID_9588)
Set type: biological term
Association: gene-biological term associations from literature-supported statements describing functions of genes
Measurement: association by literature curation

Genes (94):
ADK, APOD, ATF6, BRSK2, CAPRIN1, CCL2, CCL3, CCR5, CD163, CD209, CDK5, CFLAR, CLEC4G, CLEC4M, CNR1, CNR2, CNTNAP2, CXCL10, CXCL11, CXCL12, CXCL13, CXCL8, DDX3X, DDX42, DDX5,
DNAJA1, DPP6, EIF2AK2, ENO2, ERN1, FN1, FUBP1, GRIN2B, GRK1, GRN, GSN, HLA-F, HNRNPA2B1, HSPA4, ICAM1, IFNA1, IFNB1, IFNG, IKBKG, IL10, IL17F, IL21, IL23A, IL32, IL6,
IL6ST, INPP5D, IRF3, ISG15, KCND2, LGI1, LIFR, LTF, MAP3K5, MAPK14, MAPT, MBP, MIR155, MMP2, MMP9, MYBPC1, NOTCH2, NPM1, OAS1, OAS2, OAS3, OPRM1, PPIB, PTX3, RIMS2,
RPSA, RSAD2, SAT1, SCN1A, SH2D1A, SSB, STAT1, TBX21, TICAM1, TJP1, TLR3, TLR7, TNF, TNFSF10, TXN, UNC93B1, VCAM1, VEGFA, ZNF175
